Organism: Canis lupus familiaris
Source: Gene Ontology annotations
Aspect: cellular component
Evidence codes: IEA electronic annotation

Genes annotated directly (3):
- LAMC1 (laminin subunit gamma 1): part of, IEA
- LAMA2 (laminin subunit alpha 2): part of, IEA
- LAMA1 (laminin subunit alpha 1): part of, IEA

GO term: laminin-221 trimer
A laminin complex composed of alpha2, beta2 and gamma1 polypeptide chains.
Identifier: GO:0005609
Synonyms: laminin-221 complex; laminin-4 complex
Parent terms: is a laminin trimer
